CATIP (Homo sapiens): relations recorded in MSigDB transcription factor motif sets

CATIP has its expression controlled by GTF2A1; GTF2A2; SMAD4.